Organism: Homo sapiens
Source: ChEA3 tissue library, heart
Content: genes co-expressed with the factor in samples of this tissue

Co-expressed genes (300):
TCTN2, ZNF845, OBI1, HAUS2, PARG, ZNF778, FAR2, SUGT1, ROCK1, WDR89, BRI3BP, KIF27, ZNF718, TAOK1, CASP8AP2, C21orf91, SMAD1, ANOS2P, ZNF518A, TANGO6, LRRC8B, AC156455.2, ZNF322, ZNF273, CPSF1P1,
ALG10, P2RX7, RCAN3, AC007040.11, CATSPERB, PARGP1, SHQ1, ANKRD20A3P, IFT38, CREB1, NSUN6, FABP7, PGA3, ZNF225, FAM91A1, PRKY, NFATC3, MTERF1, HAPSTR1, ZNF19, NOL10, CDC14A, ZRANB1, NOS2, USP3,
ITPRID1, BMS1, PRPF18, SYT16, HLA-L, ZBTB35, ZNF23, RP11-507M3.1, SLX4, APIP, CSNK1G1, CHRNA5, GUSBP2, CERS6, SLC30A5, DCP1A, SMG1P6, ZNF569, RP11-568K15.1, JRK, STX17, PRIM2, ADAP2, BCLAF3, GTF2IP7,
TTC5, CYP4F11, IQCH, SLC24A4, ZFAT, MYB, ZNF876P, VDAC1P8, RP11-23J9.7, HSPA14, ANKRD18CP, ZNF839P1, WRN, MOSMO, ZNF442, SCN1A, LMLN, ADAM20, RP11-467J12.4, CTD-2116N17.1, RP5-1021I20.4, ALG1L2, RP11-113D6.10, PGA4, ZNF267,
SMIM26, CR1, SHISAL2A, CCDC200, SP140, BMS1P4, CCDC197, SERHL2, PRKG1, IFT70A, RP11-295P9.13, RP11-646I6.3, RP11-308D16.2, RPL23AP32, AP000350.6, EIF4ENIF1, MRPS31P5, PGA5, RCL1, AL365273.1, KIZ, ZNF550, ELOA, LRTM3, TAC4,
NCKAP1L, POLR1HASP, RSU1P3, TMEM132B, SCAMP1, ZNF137P, AC006116.20, RP11-345P4.6, SUZ12P1, RP11-27I1.4, SLC25A51, KCNJ13, AC092835.2, ABCB1, RP11-226E21.4, CC2D2B, MCPH1, HSD3BP5, SLC22A4, GHRL, CCDC18, BPIFB1, UBE2L2, CCDC150P1, EFCAB3,
SEC16B, ZNF816, OR2C3, REP15, UBXN8, BCORP1, BBS12, ANG, YTHDF3, PDXDC1, ANKRD20A8P, HSD17B13, SRARP, RHEX, CD96, TRAF3IP3, TMEM62, KRTAP5-11, ERVK3-1, IQANK1, ZNF512, BP-2189O9.2, INSL6, KCNE3, UHRF2P1,
ERCC8, RP1-274L7.4, DNAAF4, SLC71A3P, LRRC37BP1, SLC35A3, DIRC3, ATP6V0D2, RPS4Y1, ZNF573, ZNF761, LAP3, MRPL46, ZNF286B, EAF1, GBP5, TPTE2P2, RPL23AP64, PTCHD3P1, RP11-497H16.7, CIBAR1, AC002429.5, RP11-466F5.6, KRT18P60, BX004987.1,
NUDT3, TIRAP, SUGT1P3, AC004381.8, LINC00674, NAALADL2, SCIMP, RP11-177B4.1, ANKRD20A1, RRN3P1, LRRC74BNL, RRN3P2, OVOS2P, RP11-18B3.2, RP11-248C1.3, RP11-1277A3.2, CCDC148, ANKRD20A5P, SIGLEC11, LY6K, BMS1P2, SLC35F4, EML6, HMGN2P46, USP9Y,
ZC3H10, ACTG1P10, DGCR5, SPAAR, RP3-461F17.3, CTB-167G5.6, FSIP1, RP11-252A24.2, PA2G4P4, KRT18P7, RP11-822E23.6, BEND3P3, BEND3P1, UGT2B15, CEP164P1, ASS1P10, PDXDC2P, MBL1P, ZPR1P1, FXYD6-FXYD2, BMS1P7, RP11-611O2.3, RP11-407P15.1, STXBP4, GRM3,
LINC01347, TRIM17, AC130709.1, ADAM20P1, EXO5, RP5-867C24.1, NYAP2, CDYL2, ENPP7P1, BMS1P17, CTD-2666L21.1, MRPS31P4, RP11-574E24.3, TPRG1, ZNF701, RP11-815J4.6, GPR79P, PPP1R2, RP11-1223D19.1, SDHAP1, RP11-368J21.3, TMED6, CDR1, RP11-755J8.1, RAD52,
RP11-153M7.3, MCM9, BPHL, RP11-515E23.1, MKRN3, CCDC180, POLR1E, RP11-848P1.9, TAS2R12P, KLRK1, RP11-697N18.3, PTPRVP, PLB1, SPINK13, BMS1P22, FAM135B, FAM186A, BP-21264C1.1, ZNF883, RBBP4P2, ITPRIPL2, AKR1C8, RP11-206L10.8, SENP8, C20orf204

Transcription factor: ZFY (zinc finger protein Y-linked)
